Organism: Candida albicans SC5314
Source: Gene Ontology annotations
Aspect: biological process
Evidence codes: IBA biological aspect of ancestor; IEA electronic annotation

Genes annotated directly (3):
- CAALFM_C102240WA (karyopherin beta): acts upstream of or within, IEA | involved in, IBA
- CAALFM_CR08330WA (uncharacterized protein): acts upstream of or within, IEA | involved in, IBA
- CAALFM_C500150CA (karyopherin alpha): acts upstream of or within, IEA

Genes annotated directly: involved in, IBA (26):
- CAALFM_C503550WA (nucleoporin)
- CAALFM_C204730WA (uncharacterized protein)
- NUP85 (Nup85p)
- CAALFM_C105660CA (uncharacterized protein)
- NUP84 (Nup84p)
- NTF2 (Ran GTPase-binding protein)
- NUP159 (FG-nucleoporin)
- NUP188 (Nup188p)
- PDR6 (Pdr6p)
- POM152 (Pom152p)
- CAALFM_C205270WA (uncharacterized protein)
- KAP120 (Kap120p)
- SEC13 (GTPase-activating protein)
- GSP1 (Ran GTPase)
- CAALFM_C201220WA (linker nucleoporin)
- NUP82 (linker nucleoporin)
- MTR10 (Mtr10p)
- CAALFM_C202720WA (uncharacterized protein)
- CAALFM_C306440WA (FG-nucleoporin)
- CAALFM_C205220CA (uncharacterized protein)
- NSP1 (FG-nucleoporin)
- NMD5 (Nmd5p)
- CAALFM_C700340CA (uncharacterized protein)
- CAALFM_C405180CA (nucleocytoplasmic transporter)
- CAALFM_C105630CA (uncharacterized protein)
- CAALFM_C108110WA (uncharacterized protein)

Further genes annotated to more specific terms (3):
CAALFM_C403850WA, CAALFM_CR02610CA, NUP60

GO term: protein import into nucleus
The directed movement of a protein from the cytoplasm to the nucleus.
Identifier: GO:0006606
Synonyms: establishment of protein localization to nucleus; protein import into cell nucleus; protein nucleus import; protein transport from cytoplasm to nucleus
Parent terms: is a intracellular protein transport; is a protein localization to nucleus; is a import into nucleus; is a establishment of protein localization to organelle
Child terms with annotated genes: NLS-bearing protein import into nucleus (4)
